craniofacial suture morphogenesis
Homo sapiens, Harmonizome dataset GO Biological Process Annotations

The process in which any suture between cranial and/or facial bones is generated and organized. (Gene Ontology, GO_0097094)

Link: http://amigo.geneontology.org/amigo/term/GO:0097094
Set type: biological process
Association: gene-biological process associations from curated gene annotations
Measurement: association by literature curation

Genes (15):
- BMP4 (bone morphogenetic protein 4)
- FGF4 (fibroblast growth factor 4)
- FGFR2 (fibroblast growth factor receptor 2)
- FREM1 (FRAS1 related extracellular matrix 1)
- GLI3 (GLI family zinc finger 3)
- INSIG1 (insulin induced gene 1)
- INSIG2 (insulin induced gene 2)
- MEGF8 (multiple EGF like domains 8)
- MMP14 (matrix metallopeptidase 14)
- MMP16 (matrix metallopeptidase 16)
- MSX2 (msh homeobox 2)
- RAB23 (RAB23, member RAS oncogene family)
- TGFB1 (transforming growth factor beta 1)
- TGFB3 (transforming growth factor beta 3)
- TWIST1 (twist family bHLH transcription factor 1)
